GO term: cysteine synthase activity, acting on O-succinyl-L-serine
Species: Aspergillus nidulans FGSC A4
Database: Gene Ontology annotations
Description: Catalysis of the reaction: hydrogen sulfide + O-succinyl-L-serine = L-cysteine + succinate.
Identifier: GO:0141223
Parent terms: is a transferase activity, transferring alkyl or aryl (other than methyl) groups
Aspect: molecular function
Evidence codes: IEA electronic annotation; ISS sequence or structural similarity

Genes annotated directly (1):
- cysB: enables, IEA; ISS
